Male sterility due to Y-chromosome deletions
Homo sapiens, DisGeNET, all sources

UMLS: C2931163
Class: Disease or Syndrome

Score 0.3 or more (8):
DAZ1 RBMY1A1 TSPY1 USP9Y DDX3Y DAZ3 DAZ2 DAZ4
